Organism: Rattus norvegicus
Source: Gene Ontology annotations
Aspect: biological process
Evidence codes: IBA biological aspect of ancestor; IDA direct assay; IEA electronic annotation; IMP mutant phenotype; ISO sequence orthology; ISS sequence or structural similarity

Genes annotated directly (18):
- Cacna1s (calcium voltage-gated channel subunit alpha1 S): involved in, ISS; ISO
- Ddit3 (DNA-damage inducible transcript 3): involved in, ISS; ISO
- Ero1a (endoplasmic reticulum oxidoreductase 1 alpha): involved in, ISS; IEA; ISO
- F2r (coagulation factor II (thrombin) receptor): involved in, IMP PMID:15145074
- Glp1r (glucagon-like peptide 1 receptor): involved in, IDA PMID:15789279
- Htr2a (5-hydroxytryptamine receptor 2A): involved in, IBA; IEA; ISO
- Htr2b (5-hydroxytryptamine receptor 2B): involved in, ISS; IBA; ISO
- Htr2c (5-hydroxytryptamine receptor 2C): involved in, IBA; ISO
- Ibtk (inhibitor of Bruton tyrosine kinase): acts upstream of or within, ISO | involved in, IBA
- Itpr1 (inositol 1,4,5-trisphosphate receptor, type 1): involved in, IMP PMID:16223735; IBA; IEA; ISO
- Itpr2 (inositol 1,4,5-trisphosphate receptor, type 2): involved in, IMP (occurs in regular ventricular cardiac myocyte) PMID:23166348; ISS; IBA; IEA; 1 more
- Itpr3 (inositol 1,4,5-trisphosphate receptor, type 3): involved in, IBA; ISO
- Mcoln1 (mucolipin TRP cation channel 1): involved in, IDA PMID:17613490
- Plcg2 (phospholipase C, gamma 2): involved in, ISS; IBA; ISO
- Ptprc (protein tyrosine phosphatase, receptor type, C): involved in, ISS; ISO
- Ryr1 (ryanodine receptor 1): acts upstream of or within, ISO | involved in, IDA PMID:19116207; ISO
- Trpm2 (transient receptor potential cation channel, subfamily M, member 2): involved in, ISS; IBA; ISO
- Xcl1 (X-C motif chemokine ligand 1): acts upstream of or within, ISO | involved in, ISO

Genes annotated directly: involved in, IEA; ISO (5):
Ccr7, Cherp, Fgf2, Ryr2, Tpcn2

Genes annotated directly: acts upstream of or within, ISO (5):
Fkbp1a, Fkbp1b, P2rx7, Tmem38b, Xcr1

Genes annotated directly: involved in, IBA (8):
- Plcl1 (phospholipase C-like 1)
- Plcb3 (phospholipase C beta 3)
- Plcl2 (phospholipase C-like 2)
- Plcb1 (phospholipase C beta 1)
- Plcg1 (phospholipase C, gamma 1)
- Plcb2 (phospholipase C, beta 2)
- Plcb4 (phospholipase C, beta 4)
- Plce1 (phospholipase C, epsilon 1)

Genes annotated directly: involved in, ISO (7):
Ccl21 Gp1bb Gp1ba Gp9 Ccl19 Lck Gp5

Shown not to apply (1):
- Hcrt (hypocretin neuropeptide precursor): involved in, IMP PMID:15858425

Further genes annotated to more specific terms (10):
- Ccl3 (C-C motif chemokine ligand 3)
- Ccr5 (C-C motif chemokine receptor 5)
- Faslg (Fas ligand)
- Ghitm (growth hormone inducible transmembrane protein)
- Letm1 (leucine zipper and EF-hand containing transmembrane protein 1)
- Nol3 (nucleolar protein 3)
- Slc8b1 (solute carrier family 8 member B1)
- Tmem38a (transmembrane protein 38a)
- Tmem65 (transmembrane protein 65)
- Trdn (triadin)

GO term: release of sequestered calcium ion into cytosol
The process in which calcium ions sequestered in the endoplasmic reticulum, Golgi apparatus or mitochondria are released into the cytosolic compartment.
Identifier: GO:0051209
Synonyms: cytosolic release of sequestered calcium ion (Ca2+); cytosolic release of stored calcium ion (Ca2+); release of stored calcium ion (Ca2+) into cytosol
Parent terms: is a calcium ion transmembrane import into cytosol
Child terms with annotated genes: calcium export from the mitochondrion (4); release of sequestered calcium ion into cytosol by endoplasmic reticulum (10)
